HP_DELAYED_OSSIFICATION_OF_CARPAL_BONES
Homo sapiens, MSigDB 2026.2.Hs, Human Phenotype Ontology

Delayed ossification of carpal bones. Ossification of carpal bones occurs later than age-adjusted norms. [https://orcid.org/0000-0002-0736-9199]

Exact source: HP:0001216

Members (20):
- CBFB (core-binding factor subunit beta)
- LONP1 (lon peptidase 1, mitochondrial)
- IHH (Indian hedgehog signaling molecule)
- MBTPS1 (membrane bound transcription factor peptidase, site 1)
- FLNB (filamin B)
- EXOC6B (exocyst complex component 6B)
- PTH1R (parathyroid hormone 1 receptor)
- HOXA13 (homeobox A13)
- TONSL (tonsoku like, DNA repair protein)
- BNIP1 (BCL2 interacting protein 1)
- EXTL3 (exostosin like glycosyltransferase 3)
- MYH3 (myosin heavy chain 3)
- COL2A1 (collagen type II alpha 1 chain)
- UFSP2 (UFM1 specific peptidase 2)
- PIGV (phosphatidylinositol glycan anchor biosynthesis class V)
- RMRP (RNA component of mitochondrial RNA processing endoribonuclease)
- BGN (biglycan)
- TRIP11 (thyroid hormone receptor interactor 11)
- MATN3 (matrilin 3)
- TRPV4 (transient receptor potential cation channel subfamily V member 4)
